Organism: Homo sapiens
Source: Human Phenotype Ontology gene annotations

Genes with this phenotype in their diseases (1):
- DHRSX (dehydrogenase/reductase X-linked): congenital disorder of glycosylation, type 1DD (OMIM:301133)

Phenotype: Pseudoautosomal recessive inheritance
A type of pseudoautosomal inheritance that is recessive and in which biallelic males and females both manifest a disease phenotype.
Identifier: HP:0034341
Synonyms: biallelic_PAR
Parent terms: is a Pseudoautosomal inheritance
